Organism: Mus musculus
Source: DoRothEA, low-confidence levels D and E
Confidence scale: A (highest, curated) to E (lowest, predicted from motifs or co-expression)

Confidence E, negative mode of regulation (2):
- Mmp1a (matrix metallopeptidase 1a (interstitial collagenase))
- Mmp1b (matrix metallopeptidase 1b (interstitial collagenase))

Confidence E, positive mode of regulation (787):
2900026A02Rik, 4930579G24Rik, A430005L14Rik, Aadacl3, Abca13, Abcc9, Abcg1, Abi3bp, Ablim2, Acacb, Acad9, Acadm, Acap3, Ace2, Acer2, Acin1, Ackr2, Acot7, Acot8, Acox2, Acsm1, Acsm2, Adamts1, Adamts10, Adarb2,
Adcy2, Adgrf3, Adtrp, Agmat, Agps, Aifm3, Alg1, Alkbh7, Ampd3, Amt, Ang, Ang2, Ang4, Ang5, Ang6, Angptl8, Ankhd1, Ankrd37, Ankrd61, Anxa11, Ap1b1, Ap1g2, Apba2, Aplp2, Apoc3,
Apold1, Apom, Areg, Arhgap44, Arl5b, Arl6ip6, Arrdc3, Artn, Asb16, Asprv1, Astl, Atad1, Atcay, Atf3, Atg4d, Atl3, Atp1a2, Atp2b2, Atp5mj, Atp6v1a, Atp7b, Atp8a2, Atxn7, Avpi1, Awat1,
B4galnt3, B9d1, Bace2, Baiap2l2, Baz1b, Bbof1, Bbs9, Bcat2, Bcorl1, Bhlha15, Bhlhe40, Bid, Bltp3a, Bpifb1, Bpifb4, Btbd19, Btg2, Bzw2, C1galt1, C2cd2, C6, Cabp7, Cabyr, Cacna1c, Cadm1,
Calhm3, Camk2g, Camta1, Camta2, Capn6, Casp9, Catsper2, Cav3, Cbfa2t2, Cbs, Cc2d2a, Ccar2, Ccdc127, Ccdc138, Ccdc8, Ccdc93, Ccne1, Ccnh, Ccnl1, Ccrl2, Cd209a, Cd209b, Cd209c, Cd209d, Cd209e,
Cd55, Cd55b, Cd69, Cd81, Cd83, Cda, Cdadc1, Cdc25b, Cdh12, Cdh20, Cdh9, Cdipt, Cdk16, Cdkal1, Cdkn2d, Cdpf1, Cds1, Cenpi, Cep20, Cep250, Cfap61, Cfap65, Cfd, Ch25h, Chchd10,
Chd4, Chmp1b, Chst7, Chst9, Cidec, Ckap5, Ckmt1, Clcnka, Clcnkb, Cluh, Cnbd2, Cnot12, Cnot7, Cntln, Cntn1, Col20a1, Cops6, Copz2, Cpb2, Cpne4, Cpt1b, Crem, Crh, Crisp4, Cry2,
Cryba1, Csrnp1, Ctif, Ctsb, Ctxn3, Cul2, Cyp2a12, Cyp2a22, Cyp4b1, Cyp4v3, D7Ertd443e, Dand5, Dazap1, Dcaf8l, Ddx39a, Ddx6, Deaf1, Dennd4c, Depdc5, Dhx30, Dhx35, Dip2b, Diras1, Dlc1, Dlg4,
Dlgap4, Dmtn, Dnah6, Dnhd1, Dok2, Donson, Dph5, Dpy19l1, Drc3, Dscaml1, Dusp1, Dusp2, Dusp5, Dusp8, Dusp9, Dvl2, Dynlt4, E2f5, Efnb3, Egfl6, Egr2, Egr3, Egr4, Eid1, Eif2ak4,
Eif4g3, Elavl1, Eno3, Entpd4, Entpd4b, Epdr1, Epha10, Eppin, Eps8, Erbb2, Esr1, Etf1, F2, Fabp2, Fadd, Fah, Fam170a, Fam20c, Fblim1, Fbln7, Fbxl17, Fbxl5, Fbxl6, Fbxo2, Fermt1,
Fgd4, Fgl2, Fhad1, Fhit, Flad1, Fmnl1, Fmo1, Fndc8, Fosb, Fosl2, Foxf1, Foxm1, Frem1, Frmpd1, Fxyd1, Fyb1, Fyco1, Gadl1, Gal3st1, Galnt15, Gapvd1, Garem2, Gas2l1, Gas7, Gata4,
Gatd3a, Gcsam, Gdpd5, Gem, Ggt7, Gins1, Git1, Glp1r, Gorasp1, Gpank1, Gpbp1l1, Gpr179, Gpr6, Gprc5a, Gprc5b, Gpx4, Gramd1c, Gramd2b, Gramd4, Grina, Grip2, Grk3, Gucy2c, Gzf1, Hacl2,
Hadha, Hao2, Has1, Havcr2, Hbegf, Hbq1a, Hbq1b, Hccs, Hcn2, Hcrtr1, Hcst, Hdac1, Heatr5a, Hexim1, Hgf, Hhatl, Hmga1, Hmga1b, Hmox2, Hnrnph2, Hoxd3, Hps6, Hyls1, Id2, Id4,
Ifna1, Ifna11, Ifna12, Ifna13, Ifna14, Ifna15, Ifna16, Ifna2, Ifna4, Ifna5, Ifna6, Ifna7, Ifna9, Ifnab, Ift122, Ift172, Ift80, Il13ra2, Il18rap, Il21r, Immt, Ing1, Inpp5j, Insyn2b, Irf2bp2,
Itgb1, Itprip, Josd1, Junb, Jund, Kat6a, Kcnab1, Kcnc1, Kcne4, Kcnf1, Kcnn1, Kcns2, Kcnu1, Kdm2a, Kdm6a, Kdm6b, Kif21a, Kifc1, Kifc5b, Klc3, Klc4, Klf4, Klhdc8a, Klhl3, Klrd1,
Kpnb1, Krtap5-2, Ksr1, Lama1, Laptm4a, Laptm5, Large1, Lgals4, Lgmn, Lgr4, Lhfpl7, Liph, Llgl2, Lmbr1, Lmo3, Lpar1, Lpar2, Lpp, Lpxn, Lratd2, Lrch1, Lrfn4, Lrg1, Lrig1, Lrrc46,
Lrrtm2, Ltb, Lyve1, Maff, Maneal, Map4k1, Mapk3, Mapre2, Mark4, Maskbp3, Mcoln3, Mcrip2, Mcrs1, Mdm2, Med24, Med26, Mef2b, Meioc, Mfng, Mib1, Mical2, Mkks, Mlst8, Mnd1, Mpdu1,
Mrgpra1, Mrgpra2a, Mrgpra2b, Mrgpra3, Mrgpra4, Mrgpra6, Mrgpra9, Mrgprb1, Mrgprb2, Mrgprb3, Mrgprb4, Mrgprb5, Mrgprb8, Mrgprx1, Mrgprx2, Mrpl11, Mrps6, Mrtfb, Msh4, Mstn, Mtfr1l, Mtpap, Muc16, Mydgf, Myh11,
Myh13, Mylk, Myo1g, Myo9b, Myom1, Naa50, Naga, Naglu, Nanos2, Nap1l5, Napsa, Natd1, Nav2, Nbr1, Ncan, Ncbp3, Ndel1, Ndrg3, Ndufv1, Necap1, Nfatc3, Nfe2, Nfe2l2, Nfix, Nfkbid,
Ninj2, Nkiras2, Nlrc4, Nlrp10, Nlrp6, Nob1, Npas2, Nppa, Nptxr, Nqo2, Nr2c2, Nr4a1, Nr4a3, Nrarp, Nrg1, Nrl, Nsd2, Nuak2, Nubpl, Nudt3, Nwd2, Nyap1, Ocstamp, Oprm1, Or2h1,
Or2h1b, Or2h2b, Or2h2c, Or4c3, Or6a2, Or6p1, Osbpl1a, Osmr, Otoa, Oxt, Pabir2, Pabir3, Pak4, Papolg, Pard3b, Parp12, Parp2, Parvb, Pcare, Pcdhga5, Pck1, Pdc, Pde4b, Pde4c, Pdgfd,
Pdk3, Pdpk1, Per1, Per2, Pfkp, Phc2, Phf24, Phykpl, Pias2, Pla2g2e, Pla2g4b, Pla2g5, Plcz1, Pld6, Plek, Plekhg5, Plin4, Plin5, Plk2, Plxnd1, Pnoc, Pp2d1, Ppara, Pparg, Ppfibp2,
Ppp1r16b, Ppt1, Prkcsh, Prl, Prmt9, Prom1, Prr30, Ptafr, Ptgs2, Ptp4a1, Ptrh1, Pwp1, Pxmp4, Pycr2, Pygb, Pygm, Rab3a, Rad51ap1, Rad51d, Rag2, Rai14, Ranbp1, Rapgefl1, Rapsn, Rara,
Rasd1, Rasl10a, Raver1, Rbbp8, Rbks, Rbm17, Rbm47, Rbp7, Rcan3, Rel, Rere, Rerg, Ret, Rfx1, Rfx3, Rgma, Rgs1, Rgs16, Rgs2, Rhod, Rhot2, Rhpn2, Rilp, Rimkla, Rimklb,
Rnase4, Rnf122, Rnf152, Rnf220, Rnf39, Rnf4, Rps3a1, Rps6, Rragc, Rrn3, Ryr2, S100b, Safb2, Scand1, Scin, Scly, Scn1b, Scn5a, Scp2, Scrn1, Sdk1, Secisbp2, Sel1l3, Selenop, Sema6a,
Senp1, Sephs2, Serpinb7, Sertad3, Sestd1, Sfta2, Sgsm1, Sh3bp5, Sh3kbp1, Siah2, Siglec15, Sik1, Sik3, Sil1, Sim2, Siral2, Skap2, Skil, Slc13a3, Slc14a2, Slc17a2, Slc17a3, Slc17a7, Slc25a34, Slc25a42,
Slc35g3, Slc4a11, Slc4a5, Slc5a3, Slc5a9, Slc6a12, Slc6a3, Slc7a10, Slc7a7, Smad7, Smap2, Smc4, Smco1, Smg6, Smim1, Snrpa, Snrpa1, Snx21, Spag5, Spata13, Spats1, Spint4, Spon2, Spp1, Sptbn4,
Srcap, Srsf3, Sry, Stag3, Stk4, Stmn1, Stx4a, Sulf1, Sult2b1, Sult3a1, Sult3a2, Sult5a1, Supt16, Supt20, Syna, Synb, Syne1, Syt17, Taf8, Tank, Taok2, Tbc1d14, Tbc1d23, Tbx21, Tbx6,
Tcim, Tdrd3, Tent2, Tent5d, Tex15, Tfeb, Tgm6, Timm13, Tirap, Tle2, Tmc2, Tmc5, Tmcc2, Tmem11, Tmem135, Tmem269, Tmem43, Tmprss2, Tnfrsf8, Tnfsf15, Tnfsf9, Tnnt2, Tob1, Tom1l2, Top1mt,
Tox2, Tpo, Trim15, Trim29, Trim31, Trim69, Trim72, Trpc5, Trpv2, Trpv3, Tsc22d1, Tsg101, Tspan10, Ttc16, Ttll1, Tubgcp5, Txndc2, Txnl1, U2af1, Ube2i, Ube2l3, Ubl3, Ubr4, Ubxn4, Umod,
Upp1, Usp36, Vopp1, Vps54, Vsig10l, Vtn, Vwa3a, Wfdc2, Wipf2, Wwc2, Xpo1, Ykt6, Zbtb21, Zc2hc1b, Zdhhc17, Zdhhc8, Zfp112, Zfp2, Zfp202, Zfp3, Zfp383, Zfp385b, Zfp457, Zfp532, Zfp595,
Zfp612, Zfp629, Zfp711, Zfp738, Zfp74, Zfp91, Zfp953, Zg16, Zhx3, Zmynd11, Zmynd8, Zswim3

Transcription factor: Nr4a2 (nuclear receptor subfamily 4, group A, member 2)
